GO term: catechol-containing compound metabolic process
Species: Pseudomonas aeruginosa PAO1
Database: Gene Ontology annotations
Description: The chemical reactions and pathways involving a compound containing a pyrocatechol (1,2-benzenediol) nucleus or substituent.
Identifier: GO:0009712
Parent terms: is a phenol-containing compound metabolic process
Child terms with annotated genes: catechol-containing compound biosynthetic process (6); catechol-containing compound catabolic process (5); 3,4-dihydroxybenzoate metabolic process (6)
Aspect: biological process
Evidence codes: IEA electronic annotation

Genes annotated directly (1):
- catA (catechol 1,2-dioxygenase): involved in, IEA

Further genes annotated to more specific terms (11):
- PA0242 (hypothetical protein)
- pcaF (beta-ketoadipyl CoA thiolase)
- pcaQ (transcriptional regulator PcaQ)
- ambB (protein AmbB)
- pvdJ (pyoverdine biosynthesis protein PvdJ)
- pcpS (4'-phosphopantetheinyl transferase)
- pcaH (protocatechuate 3,4-dioxygenase subunit beta)
- pcaR (transcriptional regulator PcaR)
- PA1221 (hypothetical protein)
- PA4198 (acyl-CoA synthetase)
- pcaB (3-carboxy-cis,cis-muconate cycloisomerase)
